microRNA set: positive regulation of microglial cell activation (GO:1903980)
Species: Mus musculus
Database: miEAA, GO Annotations indirect mature

microRNAs (3):
- mmu-miR-34a-5p
- mmu-miR-298-5p
- mmu-miR-205-5p
